Organism: Homo sapiens
Source: Enrichr library Virus-Host PPI P-HIPSTer 2020
Set type: human proteins that interact, or are predicted to interact, with a virus or viral protein
Resource: http://phipster.org/

Genes (46):
ARHGEF11 ARHGEF4 ARRB2 B2M BAG3 BRCA1 CD8A CDK2 CTNNB1 DAAM1 DIAPH1 EGFR ELAVL1 ENAH EP300 ESR1 EVL EZR FASLG FBXO11 FMNL1 FN1 GRB2 GSK3B HSP90AA1
HSP90AB1 HSPA5 ITGA4 LILRB1 MEX3C MSN NPM1 PDE4D PFAS RAPH1 SNRPE SRC SRPK2 STAT1 STAT3 SUMO2 TARS1 TP53 VARS1 VCAM1 WASF1

Set: Norovirus Hu/Norwalk/10255/2009/VNM protein p48 (gene: POL)
